Organism: Homo sapiens
Source: Human Phenotype Ontology gene annotations

Genes with this phenotype in their diseases (17):
- ALMS1 (ALMS1 centrosome and basal body associated protein): Alström syndrome (ORPHA:64, frequent)
- AP1G1 (adaptor related protein complex 1 subunit gamma 1): Usmani-Riazuddin syndrome, autosomal recessive (OMIM:619548, 1/3)
- ASH1L (ASH1 like histone lysine methyltransferase): intellectual developmental disorder, autosomal dominant 52 (OMIM:617796, 1/1)
- ATP6V1B2 (ATPase H+ transporting V1 subunit B2): DOORS syndrome (ORPHA:79500, very rare)
- FGF4 (fibroblast growth factor 4): Short-Rib Thoracic Dysplasia 22 without Polydactyly (OMIM:621260, 1/3)
- GNPTAB (N-acetylglucosamine-1-phosphate transferase subunits alpha and beta): mucolipidosis type II (OMIM:252500, 1/7)
- HYAL1 (hyaluronidase 1): mucopolysaccharidosis type 9 (OMIM:601492, 1/3)
- IDH1 (isocitrate dehydrogenase (NADP(+)) 1): Metaphyseal chondromatosis with D-2-hydroxyglutaric aciduria (ORPHA:99646, occasional)
- LONP1 (lon peptidase 1, mitochondrial): CODAS syndrome (OMIM:600373)
- NIN (ninein): Seckel syndrome 7 (OMIM:614851, 2/2); Microcephalic primordial dwarfism, Dauber type (ORPHA:319675, frequent)
- PAPSS2 (3'-phosphoadenosine 5'-phosphosulfate synthase 2): spondyloepimetaphyseal dysplasia, PAPSS2 type (OMIM:612847)
- PLK4 (polo like kinase 4): microcephaly and chorioretinopathy 2 (OMIM:616171, 1/7)
- RPL10 (ribosomal protein L10): intellectual developmental disorder, X-linked, syndromic 35 (OMIM:300998, 1/2)
- SLC13A1 (solute carrier family 13 member 1): hyposulfatemia with skeletal dysplasia (OMIM:621654, 1/1)
- SLC35B2 (solute carrier family 35 member B2): leukodystrophy, hypomyelinating, 26, with chondrodysplasia (OMIM:620269, 1/2)
- TBC1D24 (TBC1 domain family member 24): DOORS syndrome (ORPHA:79500, very rare)
- TRA2B (transformer 2 beta homolog): Ramond-Elliott neurodevelopmental syndrome (OMIM:621421, 1/1)

Further genes annotated to more specific terms (2):
- ATG7 (autophagy related 7)
- COL2A1 (collagen type II alpha 1 chain)

Phenotype: Lumbar scoliosis
Identifier: HP:0004626
Parent terms: is a Thoracolumbar scoliosis
Child terms with annotated genes: Lumbar kyphoscoliosis (2)
